# MP_IMPAIRED_NEURONAL_MIGRATION

Organism: Mus musculus
Source: MSigDB 2026.2.Mm, Mammalian Phenotype Ontology

reduced ability or inability of immature neurons to move from germinal zones to specific positions where they will reside as they mature

Members (18):
- Map3k12 (mitogen-activated protein kinase kinase kinase 12)
- Lhx6 (LIM homeobox protein 6)
- Apaf1 (apoptotic peptidase activating factor 1)
- Tuba1a (tubulin, alpha 1A)
- Nde1 (nudE neurodevelopment protein 1)
- Cdkn1b (cyclin dependent kinase inhibitor 1B)
- Myh10 (myosin, heavy polypeptide 10, non-muscle)
- Erbb3 (erb-b2 receptor tyrosine kinase 3)
- Kif2a (kinesin family member 2A)
- Plxna2 (plexin A2)
- Arx (aristaless related homeobox)
- Crmp1 (collapsin response mediator protein 1)
- Top2b (topoisomerase (DNA) II beta)
- Pip5k1c (phosphatidylinositol-4-phosphate 5-kinase, type 1 gamma)
- Plaur (plasminogen activator, urokinase receptor)
- Nrp1 (neuropilin 1)
- Celsr3 (cadherin, EGF LAG seven-pass G-type receptor 3)
- Ywhae (tyrosine 3-monooxygenase/tryptophan 5-monooxygenase activation protein, epsilon polypeptide)

Exact source: MP:0014551
